tricarboxylic acid transmembrane transport
Homo sapiens, Gene Ontology annotations

The process in which a tricarboxylic acid is transported across a membrane.

Identifier: GO:0035674
Synonyms: tricarboxylic acid membrane transport
Parent terms: is a tricarboxylic acid transport; is a carboxylic acid transmembrane transport
Child terms with annotated genes: mitochondrial tricarboxylic acid transmembrane transport (1)
Aspect: biological process
Evidence codes: IEA electronic annotation

Genes annotated directly (1):
- SLC13A5 (solute carrier family 13 member 5): involved in, IEA

Further genes annotated to more specific terms (1):
- SLC25A1 (solute carrier family 25 member 1)
